# Ephedrine

Organism: Homo sapiens
Source: Harmonizome dataset CTD Gene-Chemical Interactions
Set type: chemical
Association: gene-chemical associations by manual literature curation
Measurement: association by literature curation

A phenethylamine alkaloid that is 2-phenylethanamine substituted by a methyl group at the amino nitrogen and a methyl and a hydroxy group at position 2 and 1 respectively. (Chemical Entities of Biological Interest Ontology, CHEBI_15407)

Genes (8):
- H2AX (H2A.X variant histone)
- CASP3 (caspase 3)
- APOC1 (apolipoprotein C1)
- APOC2 (apolipoprotein C2)
- APOB (apolipoprotein B)
- APOC3 (apolipoprotein C3)
- APOA1 (apolipoprotein A1)
- APOA2 (apolipoprotein A2)

Link: http://ctdbase.org/detail.go?type=chem&acc=D004809
